Persistent CMV viremia
Homo sapiens, Human Phenotype Ontology gene annotations

Persistent or recurrent detection of cytomegalovirus (CMV) in the blood that occurs in the context of unusual susceptibility to infection.

Identifier: HP:0032247
Synonyms: Chronic CMV viremia; Persistent CMV viraemia; Recurrent CMV viremia
Parent terms: is a Persistent viremia; is a Opportunistic viral infection; is a Unusual cytomegalovirus infection

Genes with this phenotype in their diseases (8):
- CD28 (CD28 molecule): immunodeficiency 123 with HPV-related verrucosis (OMIM:620901, 2/2)
- IL2RB (interleukin 2 receptor subunit beta): immunodeficiency 63 with lymphoproliferation and autoimmunity (OMIM:618495, 2/2)
- LAT (linker for activation of T cells): severe combined immunodeficiency due to LAT deficiency (OMIM:617514, 3/3)
- MAGT1 (magnesium transporter 1): X-linked immunodeficiency with magnesium defect, Epstein-Barr virus infection and neoplasia (OMIM:300853, 1/1)
- PIK3CD (phosphatidylinositol-4,5-bisphosphate 3-kinase catalytic subunit delta): Activated PI3K-delta syndrome 1 (ORPHA:693661, occasional)
- PIK3R1 (phosphoinositide-3-kinase regulatory subunit 1): immunodeficiency 36 with lymphoproliferation (OMIM:616005, 1/4); Activated PI3K-delta syndrome 2 (ORPHA:693681, occasional)
- REL (REL proto-oncogene, NF-kB subunit): immunodeficiency 92 (OMIM:619652, 1/1)
- TPP2 (tripeptidyl peptidase 2): immunodeficiency 78 with autoimmunity and developmental delay (OMIM:619220, 2/4)
